# Carcinoembryonic Antigen

Organism: Homo sapiens
Source: Enrichr library PhenGenI Association 2021
Set type: genes mapped to variants associated with a trait
Resource: https://www.ncbi.nlm.nih.gov/gap/phegeni

Genes (14):
- SACK1E (scaffolding CK1 anchoring protein E)
- FAM3B (FAM3 metabolism regulating signaling molecule B)
- FUT6 (fucosyltransferase 6)
- LOC101928844 (uncharacterized LOC101928844)
- SURF6 (surfeit 6)
- RPL18 (ribosomal protein L18)
- FUT1 (fucosyltransferase 1 (H blood group))
- FUT3 (fucosyltransferase 3 (Lewis blood group))
- DBP (D-box binding PAR bZIP transcription factor)
- ABO (ABO, alpha 1-3-N-acetylgalactosaminyltransferase and alpha 1-3-galactosyltransferase)
- CA11 (carbonic anhydrase 11 (inactive))
- FUT2BP (fucosyltransferase 2B, pseudogene)
- FUT2 (fucosyltransferase 2 (H blood group))
- SULT2B1 (sulfotransferase family 2B member 1)
